rhombomere 5 structural organization
Homo sapiens, Gene Ontology annotations

The process that contributes to creating the structural organization of rhombomere 5. This process pertains to the physical shaping of a rudimentary structure. Rhombomeres are transverse segments of the developing rhombencephalon. Rhombomeres are lineage restricted, express different genes from one another, and adopt different developmental fates. Rhombomeres are numbered in an anterior to posterior order.

Identifier: GO:0021665
Synonyms: rhombomere 5 structural organisation
Parent terms: is a rhombomere structural organization; part of rhombomere 5 morphogenesis
Aspect: biological process
Evidence codes: IEA electronic annotation; ISS sequence or structural similarity

Genes annotated directly (1):
- EGR2 (early growth response 2): involved in, ISS; IEA
